Disease: X-linked thrombocytopenia with beta-thalassemia
Species: Drosophila melanogaster
Database: Alliance of Genome Resources disease annotations
Description: A hematopoietic system disease characterized by variable thrombocytopenia, hemolytic anemia, splenomegaly, and abnormalities in hemoglobin chain synthesis resulting in imbalance between the alpha and beta chains that has material basis in homozygous or hemizygous missense mutation in the DNA binding domain of the GATA1 gene on chromosome Xp11.23.
Identifier: DOID:0111767
Synonyms: beta-thalassemia-X-linked thrombocytopenia syndrome; thrombocytopenia, platelet dysfunction, hemolysis, and imbalanced globin synthesis; XLTT
Parent terms: is a X-linked recessive disease; is a beta thalassemia; is a thrombocytopenia; is a Hemolysis
Evidence codes: IEA electronic annotation

Associated genes (2):
- GATAd (GATAd): implicated via orthology, IEA based on GATA1 (Hsa)
- srp (serpent): implicated via orthology, IEA based on GATA1 (Hsa)
